cellular response to metal ion
Candida tropicalis MYA-3404, Gene Ontology annotations

Any process that results in a change in state or activity of a cell (in terms of movement, secretion, enzyme production, gene expression, etc.) as a result of a metal ion stimulus.

Identifier: GO:0071248
Synonyms: cellular response to metal
Parent terms: is a response to metal ion; is a cellular response to chemical stimulus
Child terms with annotated genes: cellular response to cadmium ion (4); cellular response to calcium ion (2); cellular response to copper ion (21); cellular response to iron ion (4); cellular response to lithium ion (16)
Aspect: biological process
Evidence codes: IEA electronic annotation

Genes annotated directly (2):
- CTRG_05438 (uncharacterized protein): acts upstream of or within, IEA
- PEP7 (Pep7p): acts upstream of or within, IEA

Further genes annotated to more specific terms (43):
- PHR1 (Phr1p)
- VPS20 (ESCRT-III subunit protein)
- CUP2 (Cup2p)
- SKO1 (Sko1p)
- CAP1 (DNA-binding transcription factor)
- RIM20 (Rim20p)
- RIM9 (Rim9p)
- HAP5 (Hap5p)
- ISW2 (DNA translocase)
- SEF2 (Sef2p)
- HOG1 (mitogen-activated protein kinase)
- SFU1 (Sfu1p)
- GZF3 (Gzf3p)
- ZCF31 (Zcf31p)
- BRO1 (Bro1p)
- FET33 (putative oxidoreductase)
- VPS22 (ESCRT-II subunit protein)
- CTRG_05775 (phosphatidylinositol-3-/phosphoinositide 5-phosphatase)
- CRZ1 (DNA-binding transcription factor)
- CTRG_04671 (uncharacterized protein)
- CPH2 (Cph2p)
- DOA4 (ubiquitin-specific protease)
- SSK2 (mitogen-activated protein kinase kinase kinase)
- SUR7 (Sur7p)
- PHO4 (phosphate-sensing transcription factor)
- RIM101 (alkaline-responsive transcriptional regulator)
- VPS4 (AAA family ATPase)
- INP51 (phosphoinositide 5-phosphatase)
- AOX2 (Aox2p)
- SNF7 (ESCRT-III subunit protein)
- CRZ2 (Crz2p)
- RIM21 (Rim21p)
- SOD2 (superoxide dismutase)
- TCO89 (Tco89p)
- CTRG_05289 (phosphoinositide 5-phosphatase)
- PTC5 (type 2C protein phosphatase)
- SLK19 (Slk19p)
- VPS36 (ESCRT-II subunit protein)
- HAP2 (Hap2p)
- VPS28 (ESCRT-I subunit protein)
- AOX1 (Aox1p)
- NDT80 (transcription factor)
- HAP31 (Hap31p)
